Organism: Homo sapiens
Source: Alliance of Genome Resources disease annotations
Evidence codes: IAGP association of genotype and phenotype

Associated genes (1):
- ATP5F1A (ATP synthase F1 subunit alpha): implicated, IAGP

Disease: mitochondrial complex V (ATP synthase) deficiency nuclear type 4A
A mitochondrial complex V (ATP synthase) deficiency nuclear type 4 characterized by infantile onset of poor feeding and failure to thrive that may resolve spontaneously or progress to include developmental delay with impaired intellectual development and movement abnormalities that has material basis in autosomal dominant inheritance.
Identifier: DOID:0070461
Synonyms: MC5DN4A
Parent terms: is a autosomal dominant disease; is a mitochondrial complex V (ATP synthase) deficiency nuclear type 4
